SW 403
Homo sapiens, Harmonizome dataset Klijn et al., Nat. Biotechnol., 2015 Cell Line Gene Expression Profiles

Set type: cell line
Association: gene-cell line associations by differential expression of gene across cell lines
Measurement: gene expression by RNA-seq

High expression (1640):
BIVM-ERCC5, TMEM253, MTRNR2L2, WBP4, VWA8, MTRF1, WASHC3, NEK3, EXOSC8, RNF32, DNASE1, LACC1, OVGP1, LACTB2, COG6, CCDC122, MRPS31, SEC16B, ALG5, UBAC2, DHRS12, UFM1, COX4I1, ERCC5, SAP18,
VPS36, BLOC1S1-RDH5, SMIM22, FBXL6, MTRNR2L8, BLOC1S1, IDNK, DNAJC15, KLC4, CLYBL, SMIM26, SUGT1, THSD1P1, HDHD3, GRTP1, PDSS1, PIGC, FAHD1, C8G, TMEM219, TMT1B, ADCK5, PSMG1, MT-TE, CIAO2B,
CYB5B, ARSD, USPL1, TMEM208, MRPL57, SUPT20H, NAA20, NUTF2, PSME3IP1, TIMM23, FSAF1, STAP2, SESN1, INTS6-AS1, CD164, NHLRC3, LINC00324, SPIRE2, KGD4, MT-TK, MIX23, ITPA, NIT2, NME7, COX7B,
MUC3A, SUCLG1, ELOB, NOX1, MT-TT, STK24, EEF1AKMT1, ECHDC1, TLDC2, PIGZ, SLC25A15, NAXD, FAM47E, MPHOSPH8, RAB25, GSS, MT-TN, DNAJC3-DT, PROSER1, NR4A2, GRIP2, MMEL1, SLC12A2-DT, ENTPD6, TMC7,
ERCC6L2-AS1, DGAT1, PPP1R7, GFUS, NSMCE1, FAM162A, ATP5F1C, UCHL3, MTRES1, PIBF1, ATP2C2, CES2, NDUFA1, PSMB8, YAE1, LOC400099, CRYL1, MGST2, PRSS8, SLC9A3-OT1, NBR2, NODAL, TMEM45B, PYGB, MT-TP,
MANSC1, NRSN2-AS1, KCNQ1, BICDL3P, H2AJ, HEBP2, COA3, GSDMB, PIN4, HSD11B2, CHST5, SNRPG, CARS2, SUGT1P3, TRAPPC2L, ZMYM5, RNF7, DYNLRB1, CHMP4B, IFT88, ANAPC16, ZNF511, SLC25A25-AS1, WDR5B, UQCRQ,
EIF4EBP3, NAA16, BBLN, FCSK, TRAF5, MT-TL2, PPA1, MIR4721, ERN2, ACSL5, SDHD, DECR2, GPX2, NDUFB4, CFAP68, FP6628, LAMTOR5, ZNF706, SUOX, EBP, CAMKMT, H4C16, RRBP1, RBIS, SULT1A1,
RPL39, SKA3, PEX16, METTL26, TST, LINC01431, MTMR11, ERP44, DNPEP, CFDP1, GNPTG, ZRSR2, PFDN6, ABHD14B, GPD1, ZBED5-AS1, AKAP11, BDH1, MLXIPL, RIDA, MALAT1, TBX10, TXN, TMEM126B, LY6G5C,
SPATA6L, BIVM, ANO9, TRAPPC2, GAD1, FAM8A1, CST3, SMIM11, ARGLU1, PNKD, PDXDC2P, AQP6, OFD1, NDUFB10, DNTTIP1, EFNA4, RAB20, COX6B1, COX5B, COX5A, ATP5PO, ATP5MK, SLC39A5, FLJ37035, SETD6,
N4BP2L2, LOC283038, C2, SLC67A1, ABRACL, CEL, BORA, CCDC192, ACSM3, LAMTOR3, SPR, ZNF195, ATP5PB, FAM234A, HSDL2, RMDN2, PAQR4, MRPS26, ATP5PF, MKKS, GSDMA, ODR4, EIF2A, ACADS, MT-TS2,
ATP5MG, HIGD2A, TSC22D1, MRRF, MUC3B, TMEM230, WDR77, LAMTOR2, LYRM1, ETS2, RPP25L, PBDC1, SYS1-DBNDD2, NAALADL1, ZNF213-AS1, USP37, DPM3, BANF1, ENGASE, LOC286190, PTCD3, SLC44A4, ACSS1, NDUFA6, MRPL45P2,
GPR35, MIR1307, ABCC6, MT-ND6, MCUR1, SCML1, UBE2I, NUDT13, MUC20, SLC35H1, PPIL3, PEX11G, PLEKHB1, CLIC1, COQ9, LAMP1, LMF1, SGF29, PMM2, SERPINE3, PIGU, SYAP1, EFNA3, ALG3, MIR1825,
BCL2L15, ABHD13, C1orf21, FCGRT, LOC728975, AKTIP, ERI2, MT-TG, ALDH2, LOC100506518, LINC00910, SNRNP35, ABITRAM, MT-TH, CYP27A1, TMEM186, DECR1, PPP4C, DBNDD2, MT-TA, STARD13, PBLD, CXorf38, CYP3A5, ZFAND2B,
ECT2L, PDZD11, CLCN2, OTULINL, NOSTRIN, ACOT8, INTS6, ACMSD, IL10RB, ACY1, UBAC2-AS1, RPS15A, ABHD14A-ACY1, TM9SF2, CENPW, SLC41A3, BDH2, CNPPD1, MCRIP2, UFC1, NTHL1, LDHD, ARHGAP27P1, MICU2, GALE,
RAB40B, SDCBP2, RPL24, TEX264, MCTS1, LOC643770, MICOS10, SLC5A2, MLKL, DNAJC19, IFT172, LOC100270804, SLC52A2, SLC39A4, PPP1R36, MIPEP, FBXW4, KIZ, MACROH2A1, SLC35D2, VDAC1, EIF1AX, RBCK1, APRT, RSPH1,
TRIM13, PYCARD, COMMD6, ATP7B, TMEM74B, SMIM15, DLEC1, HSPE1, ZDHHC9, TMEM187, SCARNA17, NDRG2, COA5, ETV7, DIS3, BCLAF3, TIMM17B, ALDH18A1, PFDN2, DNAJA2, PKMYT1, RDH5, TMEM44-AS1, STX4, METTL5,
TTC32, COX6A1, IFT20, MSRB2, NUDT5, UNC5CL, GGCT, ATP5MC1, PYCARD-AS1, CALML4, BID, GNPAT, MRPL24, CIB1, GTF2IRD1, MPC2, TMEM141, FMO4, SLC10A5, STPG4, SLC9A3, REEP6, OCIAD2, NR1D1, RPPH1,
MTIF3, CTSS, TMEM51-AS1, ZNHIT1, GOT1, LINC01003, EXOSC1, IGIP, MTRNR2L1, IL32, AIFM3, CDC16, ZDHHC6, PLPP1, PTK6, SFT2D3, PREP, LRP4, MSRB1, LOC100130705, CWC15, TVP23A, TSEN2, PAM16, OSTF1,
CUTA, TMEM60, SLC3A1, COP1, KDM7A-DT, ANAPC13, BIK, OSBPL7, MIR4461, CTSA, CRLS1, MRPS33, CDK18, C6orf136, MTLN, BCAP31, MRPL23, ABHD1, RMND1, IAH1, PCBD2, TMCO1, FAAH, SPATA33, APOM,
RPL6, LUC7L, MT-ATP8, MSANTD2, ANKRD10, KRTCAP3, KCNQ1OT1, GMDS, MAPKAPK5-AS1, PSMB10, STOML1, NOP16, GFPT1, NAA10, MRPL58, KCTD14, PDHA1, PAXIP1-DT, AKIRIN2, MAPK3, CDCA7, SRSF6, CCDC162P, LOC100652972, CBX3,
GUCY2C, HLA-F, TRA2A, CDHR5, MIR3198-2, HIBCH, RAPGEFL1, HPS1, MED4, MGST3, NDUFAF5, RPLP0P2, MAVS, FABP6, MYH7B, LMBRD1, CHMP2A, NPIPB4, SNORA60, C1GALT1C1, TOMM34, JAGN1, SLC68A1, RNASEH2B, LOC100507316,
CASP6, SLC25A16, CLN3, GSTK1, SNX5, EPB41L4B, PSMB1, MT-ND4L, LINC01011, PLPP2, LOC100507520, OAS1, JMJD7-PLA2G4B, MRPL47, CIAO3, SLC51A, MGME1, HCG25, DRC12, MRPL32, MIR4647, GK, TOMM5, SHISAL2B, EFNA1,
SLC25A27, DYNLT1, FAM120A2P, ACOX2, DCST2, ATP1B1, ORAI3, MIR3682, COPS5, TRAPPC6A, MRPL22, LEAP2, RPL10, TDRD3, SUMO1, UTP14C, OAF, CFAP298, NDUFA2, SLC46A3, IDH3B, LZTS3, LOC100506302, DRAM2, CD58,
NDUFV3, MRPL14, NDUFA10, COX6C, RNF149, CDK10, NAA60, ANKRD10-IT1, MRPS18B, ANXA9, MRPL48, MT-ATP6, RNF43, TIMM10B, FUT2, AKR1C3, METTL25B, GABARAP, HSPE1-MOB4, PLA2G4B, BUD31, VDR, RBM39, SCARNA9, DUS1L,
ACAA1, EIF6, MAP2K6, PKD1L3, NPIPA5, BAIAP2L2, C8orf44, HES1, GDPD3, AKR7A3, NDUFA8, SLC25A41, TMEM62, KLHL31, DGAT2, POLR2G, KLF5, SLA2, HSD17B11, RAMAC, RPL36A, RSL1D1, LOC148709, PA2G4P4, COX20,
MAOA, SHROOM1, MED18, CCDC73, NDUFB3, RALY, CRYGS, ATP5PD, PEBP1, SIAE, FAM3A, THOC7, UQCRB, DQX1, SPDYA, LRP4-AS1, CUL4A, COX17, MRPL18, SNORA72, PSMB8-AS1, HMGB1, POLR1C, NUDT12, HMOX2,
DOK4, MIR621, COX8A, SNRPB2, NCBP2, FBXL8, TM9SF3, TGIF2-RAB5IF, PDCD2, EHHADH-AS1, GTF2H5, ATP5MJ, AIMP1, NUBP1, RPS24, MRPL27, TECR, RFXAP, NOXO1, CASKIN1, ACAD10, SIAH1, SURF6, SFXN4, ANAPC15,
RNF113A, PCBD1, SBDS, SLC25A20, CYB5A, LOC100505666, COPZ1, SPRYD7, RHCE, NMRK1, ZBED5, ESRRA, OSBPL2, SPHAR, SGK2, EBPL, TIMM8B, TNFSF12-TNFSF13, ATP5MF-PTCD1, ABHD11, FANCF, MYO18A, UBL5, HSPBAP1, JPX,
MUC12, IDH2, CHCHD1, CCDC183, ACTL10, U2AF1, PQBP1, SERPINB1, DDRGK1, MPLKIP, GHDC, ZFYVE27, PIGV, SNRNP25, DARS1, STRADB, CEMP1, PSMG2, NOL12, MARVELD3, LOC100507577, PSMA3-AS1, SOD1, GTPBP10, C1QTNF9B,
TMEM80, TLCD2, MT-TQ, MTCH2, RPS20, NOP58, KIF16B, ELOC, GPR160, CDHR2, MT-TY, APOBR, VIL1, SLC25A28, PECR, CHCHD5, CEBPZOS, SPRYD4, RHBDL1, ALG11, ABLIM2, SFT2D1, MYBPC3, IDH3G, ACSF3,
HOXB7, SLC2A1-DT, ZSCAN16, PSMA5, LOC100288152, RMI2, PARK7, LOC100506860, MT-TR, LOC100133331, PCOTH, SNRPE, TCF7, MPHOSPH10, CTBP2, AK9, BATF2, EDF1, MVP, HMCES, VPS28, UXT, CATSPERQ, H4C5, UBE2V1,
MPST, TASP1, MT-TC, LOC100507258, RRS1, ANKRD49, NQO2, NKD1, PLLP, GALT, POC5, SNORA25, RUSF1, UBC, ATP6V0E1, TXLNG, CYSTM1, FAU, NDUFAF2, THRA, LOC100507412, SOX9, IFNGR1, TNFSF13, PPP1R12B,
RTKN, SLC67A1-AS, KHDC4, PLB1, GRINA, DGUOK, GLUD1, RPIA, C6orf47, LGALS4, NPL, C15orf40, CNOT11, EMP2, SHBG, PRG4, EIF4E2, SEC24B-AS1, BEST1, LINC03040, MYO15B, LTV1, UQCRBP1, ASPSCR1, HAGH,
BTF3, SMPD2, CHTOP, SEM1, MRPS21, EEF2KMT, HCP5, EPB41L4A, REEP1, EOLA2-DT, TSPAN31, NDUFC2-KCTD14, PIWIL4, TPRN, EVPL, MAP7, EPCAM, GEMIN6, NENF, NIFK-AS1, NDUFB9, FANCL, MIR570, SCP2, ELOVL7,
CIDEC, MACROD1, PROCR, JMJD7, LOC100507501, BRI3, STX17-AS1, TMEM9B, GLCE, DHRSX, HSF4, JRKL, TMEM54, ALG1, LAD1, NIFK, SIGMAR1, MPC1, AMACR, TMEM223, SLC18A2, SMDT1, GFER, NUDT9, UQCR10,
AGMAT, ORMDL1, C1QTNF3-AMACR, LINC00652, MTFR2, PHYKPL, SNORA33, PGAP3, GMDS-DT, ACSS2, LSM7, KARS1, NAPRT, NEU1, SNORA18, BMP4, TRABD2A, HGD, NOTUM, GLB1L, AK1, DHRS7B, GAS6, CSTB, STARD5,
PEX7, RAB5IF, LINC01004, TFB1M, ROMO1, GEMIN8, C1orf56, AKR7L, CIRSR, AGPAT2, ACOT13, SRPRB, PRADC1, FERMT1, UTP14A, FBXO31, GATD1, IFT74, SPATA25, MT-TL1, DNASE1L1, TPP2, MT-TW, LPAR6, PSMD13,
SNORA69, POLR1H, RPL7A, MT-TI, MRPL2, TMEM198B, ANXA4, CCDC14, CPNE7, CEP63, HSD17B12, USP7, NORAD, CD99P1, LGALS9, ACAA2, PCNA, IGBP1, NDUFS3, ARHGEF10L, ACVR1B, OARD1, SELENBP1, MT-CO2, TMEM87B,
LNX1, RPS26, ELF3, MIR3934, SAPCD1, SLC16A13, IFT43, SPATA13, RRM2, ANKRA2, TMED6, DND1, NDRG3, SLCO4A1-AS1, NXT1, FKBP2, MDS2, DHX32, ADCY4, FRAT2, NIT1, MZT1, EIF2S3, ARPC3, UGGT2,
CCNI2, ZDHHC1, EPHB2, RHBDL2, PAGR1, PA2G4, NUDT7, RPS7, YBX2, DHRS11, FAM111A, B4GALT4, ICA1, DHRS1, CAPN5, INPP1, MPV17, POLR2J, MCEE, FMO5, MFF, LOC100289230, HSBP1, C7orf25, UPF3A,
OSER1-DT, RNF170, RPGR, DNAJC7, DDC, N4BP2L1, TTC16, RNR2, MOCS2, PRSS36, ZNF688, PRPS2, SLC37A1, RAB40C, PKLR, MRPS18A, SCNM1, GSTM4, VPS29, NAGS, RAB7A, LINC00482, ABHD12, ATP5MC3, ALDH1B1,
PSMG4, TMEM116, LBX2-AS1, RALA, GLRX2, DENND4C, SMIM5, NDUFAF7, EBAG9, COQ4, PCID2, TNFAIP8L2-SCNM1, PSMF1, ETV2, TMEM106C, NPIPB3, ZNF69, NADSYN1, DCUN1D2, ATP5MF, RPS18, SDHAP2, ATP5IF1, RPL13, RAPGEF4,
INTS8, DAP3, RPP40, ECHDC2, MT-TF, SLC11A2, VPS25, CYP2S1, GGH, SLC43A1, MRPS25, PPIA, LOC220729, CMC2, PTPN18, RTN4IP1, SLC6A6, DDAH2, NOC4L, TPTE2P5, AIFM1, ZNF33B, RPS14, BRD7, PRDX5,
STK38L, RAB17, IL17RE, S100A11, SURF1, MT-TS1, FOS, LRTOMT, CA13, TERF2, BTNL9, RPL27A, ZNF664-FAM101A, JTB, LOC100652925, MIEN1, PMS2P9, C4orf33, STXBP3, PPP1R11, PLGRKT, LSMEM1, GNPDA1, ATP1A1-AS1, TRIM52,
RAB4A, SIRT5, LINC00467, PLIN2, CA9, SCARNA2, ARHGAP18, ABCA5, CRIPT, MTND2P28, COA6, TRUB2, BBS2, NPRL2, TRIB3, PEDS1-UBE2V1, NDFIP2, SLC35C1, ECHS1, DPY30, NR1I3, SLC7A7, PNPLA7, PRORSD1P, TTC38,
PCCA, TSPAN3, SERINC5, MAP3K15, SHF, TMTC4, PSMB3, CASP10, PRUNE1, COMMD7, TAPT1-AS1, ADAT2, MAP3K8, AXIN1, DIAPH2, CASP7, DNAJB12, HSD17B10, KHDRBS3, EHHADH, PRKAG1, FAM151A, MIR1244-1, PRPF38B, HNRNPU,
KCTD13, LPIN3, POU5F1, BLCAP, FKBP1A-SDCBP2, MRPL17, CKLF-CMTM1, SH3YL1, HLA-A, ETFRF1, MRPL3, RBMX2, NR1H3, CMTM8, CORO7-PAM16, MXD3, SSBP1, AFG3L1P, SLC4A9, CEBPA, CKLF, PDCD10, GALNT6, NUP37, VSIG10,
LFNG, C10orf95-AS1, ORMDL3, WAC-AS1, NDUFB5, FRA10AC1, MIR570HG, POMP, SNRPC, SNORD94, RNF6, MTHFS, RPL22L1, UBE2C, FDX1, PIGH, MAP1LC3A, SCRN2, TIMM10, H2BC12, LINC00921, TRPT1, CD24, HPCA, PDXDC1,
SPAG4, COMTD1, TMEM243, ELL3, POLR2H, ZFP62, MIR17HG, IRAK4, EFNA2, INE1, KALRN, LSMEM2, HOXB9, NDUFC2, ST20-MTHFS, PPFIBP2, MPP1, SHLD1, MED11, DUSP22, MAPK15, ZNF263, LGALS3, ADPRHL1, RPL23,
RARRES1, LOC100507291, KAT14, PUS3, ARV1, TSPAN15, ADD3, TRMT112, SNORA32, RNASE4, SLC12A9, MIPEPP3, GSTO1, LOC100506083, POC1B-GALNT4, MPIG6B, NMRAL1, THYN1, RNF138P1, ZNF443, LOC401320, SNUPN, SNORD118, ALDH3A2, GALNT4,
MT-TV, RBAKDN, SUCLA2, CLDN15, PPCS, ASS1, ZSWIM1, PHF11, MRPS22, MRPL50, MISP, GGACT, ANG, LINC00673, LOC728730, ZC3H15, ATP6V0C, LOC100505716, SLC12A2, CAB39L, PIPOX, ACP1, UBOX5-AS1, SPATA2, DOP1A,
S100A5, HS1BP3, LCMT1, SLC18B1, ELMO3, NOL3, NT5C3A, OXR1, ADCK1, COG4, HMBS, KRTCAP2, CYP2R1, SLC60A1, ASPHD1, CLN6, TMEM86A, BIN1, MED7, HMGA1P4, EIF5B, SAT2, LINC00539, C8orf76, CSTPP1,
PUDP, COX7C, ATRAID, ELF1, TMEM198, EFNB1, ZNF140, FYRD1, SSR4, MKLN1-AS, THUMPD3-AS1, SPSB3, ZDHHC20, SH3BGRL2, ZMYND15, TFAP4, GPT2, LIG4, PHYH, STAMBP, CORO7, NHP2, RBM41, POLR3K, COG7,
RNF114, AP1S1, POLR2K, WFDC3, PLEKHA6, MTPAP, AMY2B, CATSPER2, IL17RB, PLEK2, HILPDA, FBXL3, HMGCL, PSMG3, LARGE2, ARL6IP4, ALDH4A1, OTUB2, IFNGR2, MRM1, RPL19, KRCC1, RAB6B, TMEM9, MAPK13,
MORF4L2-AS1, INO80C, DNAH1, EIPR1, NPIPB5, PYM1, HSD17B4, ALDH9A1, ATPSCKMT, DGKQ, PALD1, ARMC2, SNORD49A, MPZL1, CHDH, SYS1, CFB, LOC100508408, TMEM177, NHEJ1, TSG101, CASP4, ABHD17C, SCAF8, TTC13,
LOC113230, OSCAR, PERP, RPL7, DCST1, TBC1D4, COMMD9, ENSA, MT-ND5, SDHAF4, CCDC12, ARRB2, RPS4X, BBIP1, MAP1LC3B, ADAM1A, RBM4B, ZNF799, UBE2A, SLCO4A1, PPIC, APOL4, CEP126, LOC100289361, TSEN54,
PTCD1, COX18, TMEM70, TIGD1, RN7SK, VILL, HAUS1, TXNDC9, ADD3-AS1, COX7A2, MIR639, RNPEPL1, PRELID3B, NUP50-DT, EMILIN3, EEPD1, MMP19, CIAO1, DCXR, AXIN2, INO80E, SMIM29, ACOX1, MARCHF3, OGT,
UMPS, MITD1, CEACAM1, PHACTR2, PER2, NDUFB8, ARL4A, SYF2, BMP6, ATIC, RNASET2, YTHDF1, IRF2BP2, SNORA20, AQP1, FHIP1B, SNORA75, SERPINF2, KHK, SETD9, RSRP1, ARHGAP27, STAC3, TSACC, TSTD1,
FUCA1, ADAP1, LLGL2, ERMARD, RPL35A, HTATSF1P2, DPH6, C2orf15, SERPINB6, TRPM2, H3P6, CCDC183-AS1, PRELID2, C1orf220, SRC, LITATS1, COMMD5, TMEM63A, H19, SMCO4, REPS2, ANKS1B, GJA9, LINC-PINT, TTC14,
SOWAHC, CLN5, GHITM, CARHSP1, RNPEP, SNORA3A, HYKK, PAAF1, SEPHS2, MYO1F, CMC1, ZNRD2-DT, MRPS5, SERF2-C15ORF63, TMC5, BFSP1, POLR2C, USP54, CERS2, LOC399900, TAFAZZIN, KLHL23, FLAD1, FGFR4, VAMP8,
N4BP2L2-IT2, LMTK1, TPRG1L, EIF2B5, STAT6, LMO7, IFI27, ABCG2, TKFC, PDK2, SRSF8, RAET1G, CREB3L4, FA2H, SNORA41, G6PC3, HIRIP3, SNHG11, ZNRF3, SIL1, CTPS2, ERP29, WNK4, DEDD, PHOSPHO2-KLHL23,
VPS16, GAS5-AS1, CIMIP2A, TMEM179B, MAD1L1, PUS10, RAB11FIP1, SELENOK, TAF15, OLMALINC, SRP14-DT, SMPD3, TOMM40L, PRODH, MCCC2, MORC2-AS1, SAYSD1, TRIM34, SLC2A8, CHCHD2, HEATR4, TMEM68, PCK2, STARD10, RNF13,
LPAR5, TXNDC12, UXT-AS1, PPP1R2, NSUN5P2, ZMYM2, SYT7, GRID2IP, AK3, ALG14, LOC100653247, CBFB, TPRKB, AQP11, TMEM258, ANKRD13C-DT, UBOX5, SNORD100, ARRDC1, B3GAT2, MRPL16, MAN1B1-DT, DMAC1, HLA-F-AS1, NSMCE4A,
SS18L2, LOC100505771, ZFAS1, UROS, PNPT1, PDZD7, NEIL1, BRMS1, FASTKD5, NHSL1, ABHD16A, RPP25, DPM2, PSME2, GOLGA7B, TOB1-AS1, KIAA2013, SLC2A4, SREK1IP1, ARHGEF39, VMA22, LSM5, TSPOAP1-AS1, RAD9A, MKRN2OS,
CDR2, GNG5, MLEC, C9orf152, GOT2, MIR4263, TOMM70, BABAM2, NDUFA7, TOR2A, LETMD1, SCARNA16, BZW2, RPS15AP10, TMBIM1, THG1L, MIR611, AARSD1, PPM1H, CLK1, CBR1, SRSF5, EIF3E, NDUFA13, GATAD1,
LOC100506538, PARL, TRMT2B, ENTPD3-AS1, HNRNPA1L2, MRPL38, CDK7, TMEM161B-DT, SMIM19, RPS21, PCMTD2, NPIPA2, EPB41L1, GGPS1, TRIM26
